GO term: negative regulation of release of cytochrome c from mitochondria
Species: Rattus norvegicus
Database: Gene Ontology annotations
Description: Any process that decreases the rate, frequency or extent of release of cytochrome c from mitochondria, the process in which cytochrome c is enabled to move from the mitochondrial intermembrane space into the cytosol, which is an early step in apoptosis and leads to caspase activation.
Identifier: GO:0090201
Parent terms: is a negative regulation of organelle organization; is a regulation of release of cytochrome c from mitochondria; is a negative regulation of apoptotic signaling pathway
Regulates: negatively regulates release of cytochrome c from mitochondria
Aspect: biological process
Evidence codes: IBA biological aspect of ancestor; IDA direct assay; IEA electronic annotation; IMP mutant phenotype; ISO sequence orthology; ISS sequence or structural similarity

Genes annotated directly (12):
- Arrb2 (arrestin, beta 2): involved in, IMP PMID:19171933
- Bcl2l2 (Bcl2-like 2): involved in, IDA PMID:10724126
- Gpx1 (glutathione peroxidase 1): involved in, IEA; ISO
- Higd1a (HIG1 hypoxia inducible domain family, member 1A): acts upstream of or within, ISO
- Hspa1a (heat shock protein family A (Hsp70) member 1A): involved in, IMP PMID:16397188
- Hspa1b (heat shock protein family A (Hsp70) member 1B): involved in, IMP PMID:16397188
- Lmna (lamin A/C): acts upstream of or within, ISO
- Mfn2 (mitofusin 2): involved in, IMP PMID:18006463
- Nol3 (nucleolar protein 3): involved in, IDA PMID:10590251; IBA; ISO
- Pam16 (presequence translocase associated motor 16): involved in, IDA PMID:24069394
- Prkn (parkin RBR E3 ubiquitin protein ligase): involved in, ISS; IEA; ISO
- Triap1 (TP53 regulated inhibitor of apoptosis 1): involved in, IEA; ISO

Genes annotated directly: involved in, ISS; ISO (6):
Akt1, Igf1, Opa1, Parl, Ppif, Psmd10

Genes annotated directly: involved in, ISO (5):
Bak1, Bcl2l1, Fxn, Ghitm, Hgf
